Disease: Chronic calcifying pancreatitis
Species: Homo sapiens
Database: DisGeNET, all sources
UMLS: C4025231
Class: Disease or Syndrome

Score below 0.1, mostly text-mined (10):
- REG1A (regenerating family member 1 alpha)
- HLA-DRB1 (major histocompatibility complex, class II, DR beta 1)
- MSMB (microseminoprotein beta)
- PSPN (persephin)
- PSPH (phosphoserine phosphatase)
- SPP1 (secreted phosphoprotein 1)
- STXBP3 (syntaxin binding protein 3)
- RIDA (reactive intermediate imine deaminase A)
- RBM45 (RNA binding motif protein 45)
- BPIFA2 (BPI fold containing family A member 2)
